NEOLYMPHOSTIN A
Homo sapiens, DGIdb

Targets (6):
- LCK (LCK proto-oncogene, Src family tyrosine kinase): inhibitor; GuideToPharmacology
- MTOR (mechanistic target of rapamycin kinase): inhibitor; GuideToPharmacology
- PIK3CA (phosphatidylinositol-4,5-bisphosphate 3-kinase catalytic subunit alpha): inhibitor; GuideToPharmacology
- PIK3CB (phosphatidylinositol-4,5-bisphosphate 3-kinase catalytic subunit beta): inhibitor; GuideToPharmacology
- PIK3CD (phosphatidylinositol-4,5-bisphosphate 3-kinase catalytic subunit delta): inhibitor; GuideToPharmacology
- PIK3CG (phosphatidylinositol-4,5-bisphosphate 3-kinase catalytic subunit gamma): inhibitor; GuideToPharmacology
